protein kinase binding (GO:0019901)
Rattus norvegicus, miEAA, GO Annotations indirect mature

microRNAs (54):
rno-let-7a-5p, rno-miR-1-3p, rno-miR-103-3p, rno-miR-107-3p, rno-miR-124-3p, rno-miR-130b-3p, rno-miR-132-3p, rno-miR-133a-3p, rno-miR-133a-5p, rno-miR-139-5p, rno-miR-140-3p, rno-miR-144-3p, rno-miR-146a-5p, rno-miR-15b-5p, rno-miR-16-5p, rno-miR-17-5p, rno-miR-181a-5p, rno-miR-181d-3p, rno-miR-199a-5p, rno-miR-19b-3p, rno-miR-200a-3p, rno-miR-200a-5p, rno-miR-200b-5p, rno-miR-200c-5p, rno-miR-206-3p,
rno-miR-21-3p, rno-miR-21-5p, rno-miR-212-3p, rno-miR-216a-5p, rno-miR-221-3p, rno-miR-222-3p, rno-miR-24-3p, rno-miR-25-3p, rno-miR-26a-5p, rno-miR-26b-5p, rno-miR-27a-3p, rno-miR-290, rno-miR-29a-3p, rno-miR-29b-3p, rno-miR-29c-3p, rno-miR-30a-5p, rno-miR-30b-5p, rno-miR-30c-5p, rno-miR-322-5p, rno-miR-34a-3p, rno-miR-34a-5p, rno-miR-351-3p, rno-miR-351-5p, rno-miR-433-3p, rno-miR-542-3p,
rno-miR-7a-5p, rno-miR-7b, rno-miR-92a-3p, rno-miR-98-5p
